Havcr2 (hepatitis A virus cellular receptor 2)
Mus musculus, TFLink, small-scale evidence

Targets (1):
- Nelfcd (negative elongation factor complex member C/D, Th1l): inferred by curator [TRRUST]; PMID 23487424, 29087512
